Set: p90
Species: Homo sapiens
Database: Harmonizome dataset GeneRIF Biological Term Annotations
Set type: biological term
Association: gene-biological term associations from literature-supported statements describing functions of genes
Measurement: association by literature curation

Genes (13):
RPS6KA1, RPS6KA3, YWHAB, CCDC8, CEBPB, EIF4B, CREB1, PEA15, KRT17, MMP1, CCT2, CHEK1, YBX1
